# OVCAR4

Organism: Homo sapiens
Source: Harmonizome dataset CCLE Cell Line Gene Mutation Profiles
Set type: cell line
Association: gene-cell line associations by mutation of gene in cell line
Measurement: gene mutation by hybrid capture sequencing

Genes (104):
AAK1, ACVRL1, ADAM28, ADCK1, ADCK2, ADGRG4, AKAP12, AKAP9, ALDH7A1, ALPK1, ARHGEF7, ARNT, ATM, BCR, BLK, CAMKV, CDK11B, CDK20, CDKN2A, CEP43, CHEK1, CILK1, CLTCL1, CREB3L2, CSF1R,
CTBP2, CXCL12, CYP3A4, DNAH8, EDN1, EIF4A2, EIF4G1, EP300, EPHA6, EPHB4, EPO, ERCC6, ETV1, EXT1, F8, FGFR3, FLI1, FLT4, FN1, FRAT1, FZD1, GRIA3, GUCY2C, HIF1A, HNF1A,
HSPA1B, IKZF1, ILK, ITGB1, KALRN, KLK7, LIFR, LRP1, LRRK2, MAML3, MAP3K1, MAP3K14, MAPKAPK3, MAST1, MCM3AP, MECOM, MGA, MMP2, MRTFA, MSH3, NCAM1, NCAPD3, NCOA3, NEK3, NLRP3,
NPR1, NR1H2, NSD3, PAX3, PDGFRA, PGGT1B, PGR, PHKG2, PRKACG, PRKDC, PRKG2, RASGRF1, RECQL4, RELA, RSKR, SLC14A1, TAOK3, TEC, TGFB2, TMEM123, TNKS2, TNRC6B, TP53, TRIM33, TTBK1,
VAV1, VEGFC, ZAP70, ZNF521
